Organism: Homo sapiens
Source: miEAA, miRPathDB Reactome mature

microRNAs (15):
- hsa-let-7a-5p
- hsa-miR-126-3p
- hsa-miR-1268a
- hsa-miR-483-3p
- hsa-miR-518d-5p
- hsa-miR-518e-5p
- hsa-miR-518f-5p
- hsa-miR-519a-5p
- hsa-miR-519b-5p
- hsa-miR-519c-5p
- hsa-miR-520c-5p
- hsa-miR-520g-5p
- hsa-miR-522-5p
- hsa-miR-523-5p
- hsa-miR-543

microRNA set: Ras activation upon Ca2+ influx through NMDA receptor
